Organism: Gallus gallus
Source: Gene Ontology annotations
Aspect: biological process
Evidence codes: IEA electronic annotation

Genes annotated directly (2):
- RUNX3 (runt related transcription factor 3): involved in, IEA
- NCKAP1L (NCK associated protein 1 like): involved in, IEA

GO term: positive regulation of CD8-positive, alpha-beta T cell differentiation
Any process that activates or increases the frequency, rate or extent of CD8-positive, alpha-beta T cell differentiation.
Identifier: GO:0043378
Synonyms: positive regulation of CD8-positive T lymphocyte differentiation; positive regulation of CD8-positive T-cell differentiation; positive regulation of CD8-positive T-lymphocyte differentiation; positive regulation of CD8-positive, alpha beta T lymphocyte differentiation; positive regulation of CD8-positive, alpha beta T-cell differentiation; positive regulation of CD8-positive, alpha beta T-lymphocyte differentiation
Parent terms: is a regulation of CD8-positive, alpha-beta T cell differentiation; is a positive regulation of alpha-beta T cell differentiation; is a positive regulation of CD8-positive, alpha-beta T cell activation
Regulates: positively regulates CD8-positive, alpha-beta T cell differentiation
